microRNA set: mitochondrial translation
Species: Homo sapiens
Database: miEAA, miRPathDB GO Biological process mature

microRNAs (1):
hsa-miR-16-5p
